Organism: Homo sapiens
Source: Harmonizome dataset GO Biological Process Annotations 2023
Set type: biological process
Association: gene-biological process associations from curated gene annotations
Measurement: association by literature curation

Genes (130):
VSTM5 STEAP4 HSD17B10 CBY1 P2RX3 B2M JMJD6 EHD1 ATL3 NOL3 SOD2 PRF1 TNPO1 NACC2 NINJ1 TP53BP1 ACOT13 BCL10 ALAD RNF135 ZBTB1 SLC1A5 KCNJ2 APIP APLP2
THG1L AQP4 AQP5 TRPV1 PEG10 BLM PKD2 ACACA LETM1 ZNF746 RYR3 OSBPL2 GLRA3 COMP GLS NLRP3 TRPV5 ELAVL1 CTH KCNJ12 GSDMD AQP10 ME1 MICU1 C9
CHMP2A TK1 SSBP1 TDO2 MLKL PRMT8 HPRT1 CLYBL HCN1 SHMT1 ITLN1 RNF112 ASIC1 CRYZ MCOLN1 KIF25 ATL2 USP16 SIGMAR1 AQP11 POLQ GNMT FOXM1 PDCD6IP SCARA5
PYCARD FUS ECT2 ALDH1A3 HLA-G SYCP1 NLRC4 TRPA1 CALHM1 CLU SAMD1 TRMT61B ATL1 RYR1 PKD2L1 PRMT1 PNPT1 TRIM72 SHMT2 GOLGA2 GBP5 TRPM4 BEND3 OTOL1 KCNC2
CARD9 NLRP1 ACACB RS1 PXDN TMEM70 AQP2 IKZF4 TMEM120A ALDH9A1 CBR4 SLC1A2 G3BP2 AMH CARD11 ALDOA ALS2 SPAST DEFA5 TIFA RBMX NLRP6 EHD4 UPB1 ADCY8
SAMHD1 MAT1A ALDH1A2 EHD3 ALOX5AP

Gene list: protein homooligomerization
The process of creating protein oligomers, compounds composed of a small number, usually between three and ten, of identical component monomers. Oligomers may be formed by the polymerization of a number of monomers or the depolymerization of a large protein polymer. (Gene Ontology, GO_0051260)
Link: http://amigo.geneontology.org/amigo/term/GO_0051260
